Organism: Arabidopsis thaliana
Source: Gene Ontology annotations
Aspect: biological process
Evidence codes: IBA biological aspect of ancestor; IDA direct assay; IEA electronic annotation; IGI genetic interaction; ISS sequence or structural similarity; TAS traceable author statement

Genes annotated directly (9):
- AT4G37130 (hydroxyproline-rich glycoprotein family protein): involved in, IEA; IBA
- ATL5: acts upstream of or within, TAS PMID:12711688
- RANGAP2 (RAN GTPase activating protein 2): acts upstream of or within, TAS PMID:12061901 | involved in, IEA
- NUP155 (nucleoporin 155): acts upstream of or within, ISS PMID:12034489 | involved in, IEA
- NTF2B: involved in, IEA; IBA
- NIG (NSP (nuclear shuttle protein)-interacting GTPase): acts upstream of or within, IDA PMID:18489709
- AT3G08960 (ARM repeat superfamily protein): involved in, IGI with SNC1 PMID:34153500
- PP5.2 (protein phosphatase 5.2): acts upstream of or within, ISS PMID:11716463
- NTF2A: involved in, IEA; IBA

Genes annotated directly: involved in, IEA (16):
NTL MOS7 RAN-1 RANBP1 SAR1 AT1G10390 SIRANBP AT3G16310 SAR3 RAN3 RANGAP1 EMB3142 RAN2 RAN4 AT1G59660 AT2G30060

Further genes annotated to more specific terms (90):
ABH1, ALY4, AT1G12930, AT1G13160, AT1G24310, AT1G26170, AT1G52380, AT1G63540, AT1G66080, AT1G66260, AT2G05120, AT2G16960, AT2G30050, AT2G41620, AT2G46520, AT3G01340, AT3G04490, AT3G07090, AT3G08943, AT3G08947, AT3G14120, AT3G15970, AT3G17340, AT3G20430, AT3G27100,
AT3G49990, AT3G57350, AT3G59020, AT4G05523, AT4G12760, AT4G23910, AT4G24880, AT4G27640, AT4G31520, AT4G32910, AT4G38092, AT4G38760, AT5G02530, AT5G06120, AT5G49305, AT5G53480, AT5G59950, CBP20, CTEXP, DSS1(I), DSS1(V), DWA1, EER5, eIF6A, eIF6B,
emb2734, EMB2766, FHL, FHY1, GLE1, GRP7, HST, IMPA-1, IMPA-2, IMPA-4, IMPA-5, IMPA-6, IMPA-7, IMPA-8, IMPA-9, LNO1, LOS4, MOS11, MOS14, MOS6, NMD3, NUA, NUP1, PRR5, PSD,
PUM23, RAE1, RID2, SAC3B, SAC3C, SAD2, TEX1, THO1, THO2, THO5, THO7, TRN1, VIP1, XPO1A, XPO1B

GO term: nucleocytoplasmic transport
The directed movement of molecules between the nucleus and the cytoplasm.
Identifier: GO:0006913
Parent terms: is a nuclear transport
Child terms with annotated genes: nuclear export (73); import into nucleus (57)
